Organism: Homo sapiens
Source: Gene Ontology annotations
Aspect: molecular function
Evidence codes: IBA biological aspect of ancestor; IDA direct assay; IEA electronic annotation; IMP mutant phenotype

Genes annotated directly (2):
- RAD51 (RAD51 recombinase): enables, IDA (part of double-strand break repair via homologous recombination) PMID:15226506; IDA PMID:18417535; IDA PMID:19303847; IMP PMID:26681308; 7 more
- DMC1 (DNA meiotic recombinase 1): enables, IDA (part of reciprocal meiotic recombination) PMID:15164066; IEA; IBA

GO term: DNA strand exchange activity
Catalysis of the identification and base-pairing of homologous sequences between single-stranded DNA and double-stranded DNA.
Identifier: GO:0000150
Synonyms: recombinase activity
Parent terms: is a catalytic activity, acting on DNA
